Organism: Sus scrofa
Source: Gene Ontology annotations
Aspect: biological process
Evidence codes: IEA electronic annotation

Genes annotated directly (3):
- ITGAV (integrin subunit alpha V): involved in, IEA
- SRC (SRC proto-oncogene, non-receptor tyrosine kinase): involved in, IEA
- WNT5A (Wnt family member 5A): involved in, IEA

Further genes annotated to more specific terms (43):
- ARHGEF5 (Rho guanine nucleotide exchange factor 5)
- LAMA1 (laminin subunit alpha 1)
- PIK3CB (phosphatidylinositol-4,5-bisphosphate 3-kinase catalytic subunit beta)
- FGF10 (fibroblast growth factor 10)
- PLXNB1 (plexin B1)
- RASGRF1 (Ras protein specific guanine nucleotide releasing factor 1)
- MUSK (muscle associated receptor tyrosine kinase)
- PIK3CG (phosphatidylinositol-4,5-bisphosphate 3-kinase catalytic subunit gamma)
- ERBB2 (erb-b2 receptor tyrosine kinase 2)
- CRK (CRK proto-oncogene, adaptor protein)
- ROBO1 (roundabout guidance receptor 1)
- ARHGEF3 (Rho guanine nucleotide exchange factor 3)
- RASGRP1 (RAS guanyl releasing protein 1)
- GPR4 (G protein-coupled receptor 4)
- F1SCI4
- NOTCH1 (notch receptor 1)
- CRKL (CRK like proto-oncogene, adaptor protein)
- TEK (TEK receptor tyrosine kinase)
- LRP4 (LDL receptor related protein 4)
- F2R (coagulation factor II thrombin receptor)
- ARHGEF15 (Rho guanine nucleotide exchange factor 15)
- TNS3 (tensin 3)
- F2RL1 (F2R like trypsin receptor 1)
- MAPRE2 (microtubule associated protein RP/EB family member 2)
- SHOC2 (SHOC2 leucine rich repeat scaffold protein)
- WHR1 (winged helix repair factor 1)
- ARHGEF10 (Rho guanine nucleotide exchange factor 10)
- NGF (nerve growth factor)
- EPO (erythropoietin)
- NET1 (neuroepithelial cell transforming 1)
- FXR1 (FMR1 autosomal homolog 1)
- DAG1 (dystroglycan 1)
- GPR55 (G protein-coupled receptor 55)
- ABRA (actin binding Rho activating protein)
- NTRK1 (neurotrophic receptor tyrosine kinase 1)
- FNTA (farnesyltransferase, CAAX box, subunit alpha)
- ARRB1 (arrestin beta 1)
- ARHGEF2 (Rho/Rac guanine nucleotide exchange factor 2)
- FERMT2 (FERM domain containing kindlin 2)
- RASGEF1A (RasGEF domain family member 1A)
- RTN4R (reticulon 4 receptor)
- F11R (F11 receptor)
- SEMA4D (semaphorin 4D)

GO term: positive regulation of small GTPase mediated signal transduction
Any process that activates or increases the frequency, rate or extent of small GTPase mediated signal transduction.
Identifier: GO:0051057
Synonyms: positive regulation of small GTPase-mediated signal transduction; up regulation of small GTPase mediated signal transduction; up-regulation of small GTPase mediated signal transduction; upregulation of small GTPase mediated signal transduction
Parent terms: is a regulation of small GTPase mediated signal transduction; is a positive regulation of intracellular signal transduction
Regulates: positively regulates small GTPase-mediated signal transduction
Child terms with annotated genes: positive regulation of ARF protein signal transduction (1); positive regulation of Rac protein signal transduction (15); positive regulation of Rho protein signal transduction (21); positive regulation of Ras protein signal transduction (9)
